Dupuytren's Disease
Homo sapiens, Enrichr library DisGeNET

Set type: genes associated with a disease
Resource: https://www.disgenet.org

Genes (23):
ACTA2, AHSA1, AIMP2, CRK, GRAP2, HFE, HLA-DRB1, KLF6, MAPK1, MAPK14, MB, MMP14, MMP2, POLDIP2, POSTN, RNF19A, SFRP4, SQSTM1, TGFB1, TGFB2, THY1, WNT2, YAP1
